# resistance to chemicals: decreased (poacic acid)

Organism: Candida albicans SC5314
Source: Candida Genome Database phenotype annotations

Genes whose perturbation gives this phenotype (1):
- GSC1 (1,3-beta-glucan synthase): unspecified, homozygous diploid, classical genetics PMID:30370375

Parent terms: is a resistance to chemicals: decreased
